LINC01553
Homo sapiens, Enrichr library lncHUB lncRNA Co-Expression

Set type: genes whose expression correlates most with the named gene across public RNA-seq samples
Resource: https://amp.pharm.mssm.edu/lnchub/

Genes (100):
CATSPER4, OR8G1, KIF2B, VDAC2, ASB6, LRTM3, ZNF20, DEFB116, MRPS12, CKS2, TMEM183A, C20orf173, OR12D3, CCNA1, GSTT4, ZNF695, OR2B3, RPP38, MIX23, COX8C, A3GALT2, TMA7, KRTAP9-1, ZNF670-ZNF695, PDSS1,
PKHD1L1, PSMD8, CT55, RPS27A, C5orf34, CDK16, LRRC74A, TIMM8B, ZNF345, SLC36A3, CFAP47, PRAMEF18, CCDC6, OR5AC2, MRPL4, ATP5MF, PAGE1, OR8B8, OR10W1, ATP5MK, FAM186A, TERB1, RPS10, H2AX, MRPL3,
WDR87, EPHX4, CIB3, CHODL, PPA1, PPIH, DPY30, LSM12, MIF, SASS6, GARIN3, SAMD1, GTSF1, CDC20, SERTM1, ZNF585A, PDCD2, IER5L, YDJC, RPS26, ADAM30, RAVER1, COX5B, PSMA1, TNP2,
CCT8L2, TMPRSS12, AGBL5, OR8B4, NEBL, MLF1, EXD1, OR9Q1, KLHL14, CCNE1, INSL6, ZIM3, ZNF709, LYG2, UQCRFS1, TIMCC, OR6C65, TRIM43B, GNG5, OR51V1, SNRPG, ZNF625-ZNF20, MGAT4D, RANBP1, PTS
